Set: negative regulation of stem cell proliferation (GO:2000647)
Species: Drosophila melanogaster
Database: FlyEnrichr library GO Biological Process GeneRIF Predicted zscore
Set type: genes predicted for the term from their co-expression with genes already linked to it

Genes (64):
- Lac (Lachesin)
- ihog (interference hedgehog)
- jing (jing)
- exd (extradenticle)
- Cad99C (Cadherin 99C)
- so (sine oculis)
- nkd (naked cuticle)
- Cbp80 (cap binding protein 80)
- fj (four-jointed)
- vari (varicose)
- tkv (thickveins)
- disp (dispatched)
- sas (stranded at second)
- bowl (brother of odd with entrails limited)
- dlp (dally-like)
- N (Notch)
- tgo (tango)
- Chro (Chromator)
- Wnt5 (Wnt oncogene analog 5)
- Psi (P-element somatic inhibitor)
- Gli (Gliotactin)
- uif (uninflatable)
- ds (dachsous)
- 18w (18 wheeler)
- CtBP (C-terminal Binding Protein)
- ec (echinus)
- shg (shotgun)
- pod1 (pod1 coronin)
- gukh (GUK-holder)
- glo (glorund)
- kkv (krotzkopf verkehrt)
- ogre (optic ganglion reduced)
- Inx3 (Innexin 3)
- Egfr (Epidermal growth factor receptor)
- Tollo (tollo)
- Eogt (EGF-domain O-GlcNAc transferase)
- crb (crumbs)
- B-H1 (BarH1)
- pon (partner of numb)
- mav (maverick)
- ptc (patched)
- rump (rumpelstiltskin)
- trn (tartan)
- Dlish (Dachs ligand with SH3s)
- ed (echinoid)
- pzg (putzig)
- ft (fat)
- Inx2 (Innexin 2)
- psq (pipsqueak)
- ci (cubitus interruptus)
- Spt6 (Spt6)
- klar (klarsicht)
- Fas3 (Fasciclin 3)
- br (broad)
- fz2 (frizzled 2)
- sdk (sidekick)
- Delta (delta)
- XNP (XNP)
- mth (methuselah)
- Act5C (Actin 5C)
- pk (prickle)
- sinu (sinuous)
- Cirl (Calcium-independent receptor for alpha-latrotoxin)
- Nrx-IV (Neurexin IV)
